Pathway: interleukin-3 signaling pathway
Species: Rattus norvegicus
Database: Rat Genome Database Pathway Ontology annotations
Description: Interleukin-3 signaling plays important roles in the function of hematopoietic cells.
Identifier: PW:0000968
Synonyms: Il-3 signaling pathway
Parent terms: is a interleukin-3/interleukin-5/GM-CSF mediated signaling pathway
Evidence codes: ISO sequence orthology

Genes annotated directly: ISO from PID (26):
- Bcl2l1 (Bcl2-like 1)
- Cebpb (CCAAT/enhancer binding protein beta)
- Cish (cytokine inducible SH2-containing protein)
- Cnksr1 (connector enhancer of kinase suppressor of Ras 1)
- Csf2rb (colony stimulating factor 2 receptor subunit beta)
- Gab2 (GRB2-associated binding protein 2)
- Grb2 (growth factor receptor bound protein 2)
- Hdac1 (histone deacetylase 1)
- Id1 (inhibitor of DNA binding 1)
- Il3 (interleukin 3)
- Il3ra (interleukin 3 receptor subunit alpha)
- Inpp5d (inositol polyphosphate-5-phosphatase D)
- Jak2 (Janus kinase 2)
- Osm (oncostatin M)
- Pik3ca (phosphatidylinositol-4,5-bisphosphate 3-kinase, catalytic subunit alpha)
- Pik3r1 (phosphoinositide-3-kinase regulatory subunit 1)
- Pim1 (Pim-1 proto-oncogene, serine/threonine kinase)
- Prkaca (protein kinase cAMP-activated catalytic subunit alpha)
- Prkacb (protein kinase cAMP-activated catalytic subunit beta)
- Ptpn11 (protein tyrosine phosphatase, non-receptor type 11)
- Shc1 (SHC adaptor protein 1)
- Srp9 (signal recognition particle 9)
- Stat5a (signal transducer and activator of transcription 5A)
- Stat5b (signal transducer and activator of transcription 5B)
- Ywhag (tyrosine 3-monooxygenase/tryptophan 5-monooxygenase activation protein, gamma)
- Ywhaz (tyrosine 3-monooxygenase/tryptophan 5-monooxygenase activation protein, zeta)
